Organism: Homo sapiens
Source: Rat Genome Database disease ontology annotations
Evidence codes: EXP inferred from experiment; IAGP association of genotype and phenotype

Genes annotated directly (1):
- PAX3 (paired box 3): EXP from CTD PMID:18553554; IAGP from ClinVar; IAGP from OMIM; 4 more

Disease: craniofacial-deafness-hand syndrome
A syndrome characterized by a flat facial profile, hypertelorism, a hypoplastic nose with slitlike nares, and sensorineural hearing loss that has material basis in heterozygous mutation in the PAX3 gene on chromosome 2q36.1.
Identifier: DOID:0111336
Synonyms: CDHS; Sommer-Young-Wee-Frye syndrome
Parent terms: is a autosomal dominant disease; is a sensorineural hearing loss; is a syndrome; is a Multiple Abnormalities; is a Craniofacial Abnormalities
